Organism: Homo sapiens
Source: miEAA, MNDR precursor

microRNAs (415):
hsa-let-7g, hsa-let-7i, hsa-mir-100, hsa-mir-106a, hsa-mir-106b, hsa-mir-107, hsa-mir-10a, hsa-mir-10b, hsa-mir-1179, hsa-mir-1180, hsa-mir-1181, hsa-mir-1183, hsa-mir-1202, hsa-mir-1207, hsa-mir-122, hsa-mir-1224, hsa-mir-1227, hsa-mir-1228, hsa-mir-1229, hsa-mir-1231, hsa-mir-1234, hsa-mir-1236, hsa-mir-1245a, hsa-mir-1245b, hsa-mir-1246,
hsa-mir-1247, hsa-mir-1249, hsa-mir-1256, hsa-mir-1258, hsa-mir-125a, hsa-mir-125b-1, hsa-mir-125b-2, hsa-mir-126, hsa-mir-1260a, hsa-mir-1266, hsa-mir-127, hsa-mir-1271, hsa-mir-1273c, hsa-mir-1275, hsa-mir-1286, hsa-mir-1287, hsa-mir-1290, hsa-mir-1293, hsa-mir-1296, hsa-mir-1297, hsa-mir-1299, hsa-mir-1301, hsa-mir-1303, hsa-mir-1305, hsa-mir-130a,
hsa-mir-130b, hsa-mir-132, hsa-mir-1322, hsa-mir-1323, hsa-mir-134, hsa-mir-135b, hsa-mir-136, hsa-mir-137, hsa-mir-138-1, hsa-mir-138-2, hsa-mir-139, hsa-mir-140, hsa-mir-141, hsa-mir-142, hsa-mir-143, hsa-mir-144, hsa-mir-145, hsa-mir-1469, hsa-mir-146a, hsa-mir-146b, hsa-mir-1471, hsa-mir-147a, hsa-mir-147b, hsa-mir-148a, hsa-mir-148b,
hsa-mir-149, hsa-mir-150, hsa-mir-151a, hsa-mir-151b, hsa-mir-152, hsa-mir-154, hsa-mir-155, hsa-mir-15a, hsa-mir-15b, hsa-mir-17, hsa-mir-181a-2, hsa-mir-181c, hsa-mir-181d, hsa-mir-182, hsa-mir-1827, hsa-mir-183, hsa-mir-184, hsa-mir-185, hsa-mir-186, hsa-mir-187, hsa-mir-188, hsa-mir-18a, hsa-mir-18b, hsa-mir-1909, hsa-mir-190a,
hsa-mir-190b, hsa-mir-191, hsa-mir-1915, hsa-mir-192, hsa-mir-193a, hsa-mir-193b, hsa-mir-195, hsa-mir-196b, hsa-mir-197, hsa-mir-198, hsa-mir-199b, hsa-mir-200a, hsa-mir-200b, hsa-mir-200c, hsa-mir-202, hsa-mir-204, hsa-mir-205, hsa-mir-206, hsa-mir-208a, hsa-mir-208b, hsa-mir-20a, hsa-mir-20b, hsa-mir-21, hsa-mir-210, hsa-mir-211,
hsa-mir-2110, hsa-mir-212, hsa-mir-214, hsa-mir-215, hsa-mir-216a, hsa-mir-216b, hsa-mir-217, hsa-mir-22, hsa-mir-221, hsa-mir-222, hsa-mir-223, hsa-mir-224, hsa-mir-2355, hsa-mir-23a, hsa-mir-23b, hsa-mir-25, hsa-mir-26b, hsa-mir-27a, hsa-mir-27b, hsa-mir-28, hsa-mir-2861, hsa-mir-296, hsa-mir-297, hsa-mir-298, hsa-mir-299,
hsa-mir-29a, hsa-mir-29c, hsa-mir-300, hsa-mir-301a, hsa-mir-301b, hsa-mir-302a, hsa-mir-302b, hsa-mir-302c, hsa-mir-302d, hsa-mir-302e, hsa-mir-302f, hsa-mir-30a, hsa-mir-30b, hsa-mir-30d, hsa-mir-30e, hsa-mir-31, hsa-mir-3148, hsa-mir-3151, hsa-mir-3163, hsa-mir-3186, hsa-mir-3196, hsa-mir-32, hsa-mir-320a, hsa-mir-320e, hsa-mir-323a,
hsa-mir-323b, hsa-mir-324, hsa-mir-325, hsa-mir-326, hsa-mir-328, hsa-mir-330, hsa-mir-331, hsa-mir-335, hsa-mir-337, hsa-mir-338, hsa-mir-339, hsa-mir-33a, hsa-mir-33b, hsa-mir-340, hsa-mir-342, hsa-mir-345, hsa-mir-346, hsa-mir-34a, hsa-mir-34b, hsa-mir-34c, hsa-mir-361, hsa-mir-362, hsa-mir-363, hsa-mir-365a, hsa-mir-365b,
hsa-mir-367, hsa-mir-369, hsa-mir-370, hsa-mir-371a, hsa-mir-372, hsa-mir-373, hsa-mir-374a, hsa-mir-374b, hsa-mir-375, hsa-mir-376b, hsa-mir-376c, hsa-mir-377, hsa-mir-378a, hsa-mir-378b, hsa-mir-378c, hsa-mir-378e, hsa-mir-378f, hsa-mir-378g, hsa-mir-378h, hsa-mir-378i, hsa-mir-379, hsa-mir-381, hsa-mir-382, hsa-mir-383, hsa-mir-384,
hsa-mir-3940, hsa-mir-409, hsa-mir-410, hsa-mir-411, hsa-mir-421, hsa-mir-422a, hsa-mir-423, hsa-mir-424, hsa-mir-425, hsa-mir-4257, hsa-mir-429, hsa-mir-4306, hsa-mir-431, hsa-mir-432, hsa-mir-433, hsa-mir-448, hsa-mir-449b, hsa-mir-449c, hsa-mir-450b, hsa-mir-451a, hsa-mir-451b, hsa-mir-452, hsa-mir-454, hsa-mir-455, hsa-mir-483,
hsa-mir-484, hsa-mir-485, hsa-mir-487a, hsa-mir-487b, hsa-mir-488, hsa-mir-489, hsa-mir-490, hsa-mir-491, hsa-mir-492, hsa-mir-493, hsa-mir-494, hsa-mir-495, hsa-mir-497, hsa-mir-498, hsa-mir-499a, hsa-mir-499b, hsa-mir-500a, hsa-mir-500b, hsa-mir-501, hsa-mir-502, hsa-mir-503, hsa-mir-504, hsa-mir-505, hsa-mir-506, hsa-mir-507,
hsa-mir-508, hsa-mir-510, hsa-mir-511, hsa-mir-513b, hsa-mir-513c, hsa-mir-517a, hsa-mir-517c, hsa-mir-518b, hsa-mir-518c, hsa-mir-518e, hsa-mir-518f, hsa-mir-519b, hsa-mir-519c, hsa-mir-519d, hsa-mir-519e, hsa-mir-520a, hsa-mir-520b, hsa-mir-520c, hsa-mir-520d, hsa-mir-520e, hsa-mir-520f, hsa-mir-520g, hsa-mir-520h, hsa-mir-522, hsa-mir-523,
hsa-mir-524, hsa-mir-525, hsa-mir-526b, hsa-mir-527, hsa-mir-532, hsa-mir-539, hsa-mir-542, hsa-mir-544a, hsa-mir-544b, hsa-mir-545, hsa-mir-548b, hsa-mir-548c, hsa-mir-551a, hsa-mir-552, hsa-mir-557, hsa-mir-561, hsa-mir-564, hsa-mir-567, hsa-mir-569, hsa-mir-570, hsa-mir-571, hsa-mir-572, hsa-mir-574, hsa-mir-575, hsa-mir-577,
hsa-mir-582, hsa-mir-583, hsa-mir-584, hsa-mir-589, hsa-mir-590, hsa-mir-591, hsa-mir-592, hsa-mir-593, hsa-mir-595, hsa-mir-596, hsa-mir-598, hsa-mir-599, hsa-mir-600, hsa-mir-601, hsa-mir-602, hsa-mir-603, hsa-mir-605, hsa-mir-608, hsa-mir-610, hsa-mir-611, hsa-mir-612, hsa-mir-614, hsa-mir-615, hsa-mir-616, hsa-mir-617,
hsa-mir-619, hsa-mir-621, hsa-mir-622, hsa-mir-624, hsa-mir-625, hsa-mir-627, hsa-mir-628, hsa-mir-629, hsa-mir-630, hsa-mir-632, hsa-mir-633, hsa-mir-635, hsa-mir-636, hsa-mir-637, hsa-mir-638, hsa-mir-640, hsa-mir-641, hsa-mir-642a, hsa-mir-642b, hsa-mir-646, hsa-mir-647, hsa-mir-648, hsa-mir-650, hsa-mir-652, hsa-mir-654,
hsa-mir-655, hsa-mir-657, hsa-mir-658, hsa-mir-659, hsa-mir-660, hsa-mir-661, hsa-mir-662, hsa-mir-663a, hsa-mir-663b, hsa-mir-668, hsa-mir-671, hsa-mir-675, hsa-mir-708, hsa-mir-711, hsa-mir-718, hsa-mir-744, hsa-mir-758, hsa-mir-760, hsa-mir-765, hsa-mir-766, hsa-mir-767, hsa-mir-769, hsa-mir-873, hsa-mir-874, hsa-mir-885,
hsa-mir-922, hsa-mir-92a-1, hsa-mir-92a-2, hsa-mir-92b, hsa-mir-93, hsa-mir-933, hsa-mir-935, hsa-mir-938, hsa-mir-942, hsa-mir-944, hsa-mir-95, hsa-mir-96, hsa-mir-98, hsa-mir-99a, hsa-mir-99b

microRNA set: Leukemia myeloid
